# muscle cell of ventral longitudinal muscle 2

Organism: Drosophila melanogaster
Source: Alliance of Genome Resources curated wild-type expression

Any muscle cell (FBbt:00005074) that is part of some ventral longitudinal muscle 2 (FBbt:00059149).

Genes expressed here (3):
- sd (scalloped): (embryonic stage 16, immunohistochemistry) PMID:23389965; (embryonic stage 13, immunohistochemistry) PMID:23389965; 4 more
- Poxm (Pox meso): (embryonic stage 16, in situ reporter) PMID:17942482
- vg (vestigial): (embryonic stage 14, immunohistochemistry) PMID:18987343; (embryonic stage 16, immunohistochemistry) PMID:18987343; 5 more

Further genes annotated to more specific terms (13):
- CaMKII (Calcium/calmodulin-dependent protein kinase II)
- CG6867 (uncharacterized protein)
- Drl-2 (Derailed 2)
- Ip6k (Inositol hexakisphosphate kinase)
- ko (knockout)
- l(3)H94 (lethal (3) H94)
- mtSSB (mitochondrial single stranded DNA-binding protein)
- NT1 (Neurotrophin 1)
- side-VI (sidestep VI)
- spz5 (spatzle 5)
- Sulf1 (Sulfated)
- Tl (Toll)
- Wnt4 (Wnt oncogene analog 4)

Identifier: FBbt:00110293
Synonyms: VL2 muscle cell
Parent terms: is a ventral longitudinal muscle cell; part of ventral longitudinal muscle 2
Child terms with annotated genes: muscle cell of A1-7 ventral longitudinal muscle 2 (13)
